# gga-miR-7

Organism: Gallus gallus
Source: miRDB v6.0
Method: targets predicted by MirTarget, scored from 50 to 100; a score above 80 is most likely real

Predicted targets, score 80 to 90 (100):
- SLC12A2 (solute carrier family 12 member 2)
- ITGA8 (integrin subunit alpha 8)
- VCL (vinculin)
- BBTN2 (butyrophilin 2, MHCB region)
- KMT5A (lysine methyltransferase 5A)
- ZBTB44 (zinc finger and BTB domain containing 44)
- CCDC186 (coiled-coil domain containing 186)
- LYPLA2 (lysophospholipase 2)
- KLHL15 (kelch like protein 15)
- CHAF1B (chromatin assembly factor 1 subunit B)
- DYRK2 (dual specificity tyrosine phosphorylation regulated kinase 2)
- KIF16B (kinesin family member 16B)
- VDAC3 (voltage dependent anion channel 3)
- RNF151 (ring finger protein 151)
- ATAD2B (ATPase family, AAA domain containing 2B)
- OSBPL5 (oxysterol binding protein like 5)
- TRAF3 (TNF receptor associated factor 3)
- BRD3 (bromodomain containing 3)
- IRS4 (insulin receptor substrate 4)
- FOXN3 (forkhead box N3)
- BANK1 (B-cell scaffold protein with ankyrin repeats 1)
- NDC80 (NDC80, kinetochore complex component)
- KDM3B (lysine demethylase 3B)
- TRERF1 (transcriptional regulating factor 1)
- TUBE1 (tubulin epsilon 1)
- KIAA1958 (KIAA1958)
- C12orf75 (chromosome 12 open reading frame 75)
- RHOU (ras homolog family member U)
- CDK9 (cyclin dependent kinase 9)
- VEGFD (vascular endothelial growth factor D)
- KCNF1 (potassium voltage-gated channel modifier subfamily F member 1)
- SLC4A1AP (solute carrier family 4 member 1 adaptor protein)
- PFN2 (profilin 2)
- CTSZ (cathepsin Z)
- ABHD4 (abhydrolase domain containing 4)
- KRAS (KRAS proto-oncogene, GTPase)
- EPHA5 (EPH receptor A5)
- WBSCR17 (Williams-Beuren syndrome chromosome region 17)
- RNF157 (ring finger protein 157)
- HMG20A (high mobility group 20A)
- RECK (reversion inducing cysteine rich protein with kazal motifs)
- ATP2B4 (ATPase plasma membrane Ca2+ transporting 4)
- AGPS (alkylglycerone phosphate synthase)
- LYPD2 (LY6/PLAUR domain containing 2)
- RFXAP (regulatory factor X associated protein)
- ADGRL2 (adhesion G protein-coupled receptor L2)
- PARP11 (poly(ADP-ribose) polymerase family member 11)
- PGRMC1 (progesterone receptor membrane component 1)
- DPY19L4 (dpy-19 like 4 (C. elegans))
- PIK3IP1 (phosphoinositide-3-kinase interacting protein 1)
- ACTL6A (actin like 6A)
- ALS2 (alsin Rho guanine nucleotide exchange factor ALS2)
- PTGFRN (prostaglandin F2 receptor inhibitor)
- LRRC8C (leucine rich repeat containing 8 family member C)
- MAFK (MAF bZIP transcription factor K)
- MECOM (MDS1 and EVI1 complex locus)
- ASXL1 (additional sex combs like 1, transcriptional regulator)
- DNAJC7 (DnaJ heat shock protein family (Hsp40) member C7)
- SATB1 (SATB homeobox 1)
- CACYBP (calcyclin binding protein)
- STRN3 (striatin 3)
- PRKCB (protein kinase C beta)
- GPATCH2 (G-patch domain containing 2)
- PRIMPOL (primase and DNA directed polymerase)
- EPHA3 (EPH receptor A3)
- PSME3 (proteasome activator subunit 3)
- AGO1 (argonaute 1, RISC catalytic component)
- CDPF1 (cysteine rich DPF motif domain containing 1)
- NREP (neuronal regeneration related protein)
- ENS-3 (pol-like protein ENS-3)
- TMSB15B (thymosin beta 15B)
- OVALY (ovalbumin-related protein Y (SERPINB14B))
- NPC2 (NPC intracellular cholesterol transporter 2)
- XPR1 (xenotropic and polytropic retrovirus receptor 1)
- ARFGAP1 (ADP ribosylation factor GTPase activating protein 1)
- LOC776018 (interferon type A1/A2-like)
- LOC107051846 (uncharacterized LOC107051846)
- FAM168B (family with sequence similarity 168 member B)
- TMEM161B (transmembrane protein 161B)
- CAMK2D (calcium/calmodulin dependent protein kinase II delta)
- GABRA1 (gamma-aminobutyric acid type A receptor alpha1 subunit)
- ADAMTS20 (ADAM metallopeptidase with thrombospondin type 1 motif 20)
- MOV10L1 (Mov10 RISC complex RNA helicase like 1)
- MOCS1 (molybdenum cofactor synthesis 1)
- BTBD11 (BTB domain containing 11)
- NTRK2 (neurotrophic receptor tyrosine kinase 2)
- DOK7 (docking protein 7)
- SOGA1 (suppressor of glucose, autophagy associated 1)
- PCMTD2 (protein-L-isoaspartate (D-aspartate) O-methyltransferase domain containing 2)
- SLC38A4 (solute carrier family 38 member 4)
- KCNJ4 (Potassium inwardly rectifying channel subfamily J member 4)
- SMC1B (structural maintenance of chromosomes 1B)
- OSBPL11 (oxysterol binding protein like 11)
- NDFIP1 (Nedd4 family interacting protein 1)
- VAMP1 (vesicle-associated membrane protein 1 (synaptobrevin 1))
- CCSER1 (coiled-coil serine rich protein 1)
- UBLCP1 (ubiquitin like domain containing CTD phosphatase 1)
- LOC107054332 (poly [ADP-ribose] polymerase 11-like)
- TCF12 (transcription factor 12)
- UBXN2B (UBX domain protein 2B)

Predicted targets, score 90 to 100 (53):
RGS7BP, LPCAT2, KREMEN1, ORM1, SLC13A2, RBMS3, LOC771560, KLF4, HERPUD2, ARID4A, RRAS, PPARD, KBTBD2, SHANK2, ZNF395, KIF13A, CHSY3, SH3GLB1, LOC429785, WDR47, HCN1, PPP4R1, UBE2D3, XKR6, GLI3,
SLC6A9, LSM11, SLC38A2, HDLBP, VDAC1, C1QTNF8, NR4A3, RALB, PARD3B, C20H20ORF24, BLOC1S4, KSR1, TRMT9B, SNCA, IGSF3, TM4SF19, ARIH2, FER, IL1R2, KCNK5, TNFRSF1A, CADM2, ZBTB43, FANCC, LY6E,
CKB, MCF2, EME1

Transcript models since retired from RefSeq, score 80 or more (64):
NM_205468 XM_001233622 XM_004934680 XM_004934681 XM_004935297 XM_004937722 XM_004937723 XM_004937725 XM_004937731 XM_004939384 XM_004939730 XM_004939737 XM_004941832 XM_004944816 XM_004947726 XM_015272684 XM_015272690 XM_015272699 XM_015272706 XM_015275538 XM_015275926 XM_015275955 XM_015276520 XM_015278362 XM_015278363
XM_015281327 XM_015281331 XM_015281411 XM_015281556 XM_015281557 XM_015281561 XM_015281680 XM_015282171 XM_015282508 XM_015284429 XM_015285054 XM_015286882 XM_015286883 XM_015286885 XM_015286886 XM_015286887 XM_015286888 XM_015286890 XM_015287631 XM_015287740 XM_015287741 XM_015287742 XM_015287743 XM_015288579 XM_015288794
XM_015288799 XM_015288805 XM_015288813 XM_015289467 XM_015289957 XM_015291361 XM_015291363 XM_015292451 XM_015293618 XM_015297072 XM_414478 XM_415281 XM_417347 XM_422601
